Gene set: Morphogen Activity (GO:0016015)
Species: Homo sapiens
Database: Enrichr library GO Molecular Function 2026
Set type: genes annotated to a Gene Ontology molecular function
Resource: http://www.geneontology.org/

Genes (9):
CER1, DAND5, DHH, GREM1, IHH, NBL1, NODAL, SHH, WNT1
